GO term: glycine amidinotransferase activity
Species: Xenopus tropicalis
Database: Gene Ontology annotations
Description: Catalysis of the reaction: L-arginine + glycine = L-ornithine + guanidinoacetate.
Identifier: GO:0015068
Parent terms: is a amidinotransferase activity
Aspect: molecular function
Evidence codes: IBA biological aspect of ancestor; IEA electronic annotation; ISS sequence or structural similarity

Genes annotated directly (1):
- gatm (glycine amidinotransferase (L-arginine:glycine amidinotransferase)): enables, IEA; ISS; IBA
